# T cell receptor signaling pathway

Organism: Homo sapiens
Source: miEAA, KEGG mature

microRNAs (1494):
hsa-let-7a-2-3p, hsa-let-7a-3p, hsa-let-7a-5p, hsa-let-7b-3p, hsa-let-7b-5p, hsa-let-7c-3p, hsa-let-7c-5p, hsa-let-7d-5p, hsa-let-7e-5p, hsa-let-7f-1-3p, hsa-let-7f-2-3p, hsa-let-7f-5p, hsa-let-7g-3p, hsa-let-7g-5p, hsa-let-7i-5p, hsa-miR-1-3p, hsa-miR-1-5p, hsa-miR-100-5p, hsa-miR-101-3p, hsa-miR-101-5p, hsa-miR-103a-2-5p, hsa-miR-103a-3p, hsa-miR-105-5p, hsa-miR-106a-3p, hsa-miR-106a-5p,
hsa-miR-106b-5p, hsa-miR-107, hsa-miR-10a-3p, hsa-miR-10a-5p, hsa-miR-10b-3p, hsa-miR-10b-5p, hsa-miR-1178-3p, hsa-miR-1180-5p, hsa-miR-1182, hsa-miR-1183, hsa-miR-1185-1-3p, hsa-miR-1185-2-3p, hsa-miR-1185-5p, hsa-miR-1193, hsa-miR-1199-3p, hsa-miR-1200, hsa-miR-1202, hsa-miR-1207-3p, hsa-miR-1207-5p, hsa-miR-1208, hsa-miR-122-5p, hsa-miR-1225-3p, hsa-miR-1226-3p, hsa-miR-1226-5p, hsa-miR-1227-3p,
hsa-miR-1227-5p, hsa-miR-1228-3p, hsa-miR-1229-3p, hsa-miR-1229-5p, hsa-miR-122b-3p, hsa-miR-122b-5p, hsa-miR-1233-5p, hsa-miR-1234-3p, hsa-miR-1236-3p, hsa-miR-1237-3p, hsa-miR-1238-3p, hsa-miR-1238-5p, hsa-miR-124-3p, hsa-miR-124-5p, hsa-miR-1244, hsa-miR-1245b-3p, hsa-miR-1246, hsa-miR-1248, hsa-miR-1249-5p, hsa-miR-1250-3p, hsa-miR-1252-3p, hsa-miR-1253, hsa-miR-1255a, hsa-miR-1255b-5p, hsa-miR-125a-3p,
hsa-miR-125a-5p, hsa-miR-125b-1-3p, hsa-miR-125b-2-3p, hsa-miR-125b-5p, hsa-miR-126-3p, hsa-miR-126-5p, hsa-miR-1261, hsa-miR-1266-5p, hsa-miR-1267, hsa-miR-1268a, hsa-miR-1268b, hsa-miR-1271-5p, hsa-miR-1272, hsa-miR-1273h-5p, hsa-miR-1275, hsa-miR-1277-5p, hsa-miR-128-1-5p, hsa-miR-128-2-5p, hsa-miR-128-3p, hsa-miR-1281, hsa-miR-1284, hsa-miR-1285-3p, hsa-miR-1287-3p, hsa-miR-1289, hsa-miR-129-1-3p,
hsa-miR-129-2-3p, hsa-miR-129-5p, hsa-miR-1292-3p, hsa-miR-1295b-3p, hsa-miR-1295b-5p, hsa-miR-1296-5p, hsa-miR-1297, hsa-miR-1298-5p, hsa-miR-1301-5p, hsa-miR-1303, hsa-miR-1304-3p, hsa-miR-1305, hsa-miR-1306-3p, hsa-miR-1306-5p, hsa-miR-1307-3p, hsa-miR-130a-3p, hsa-miR-130a-5p, hsa-miR-130b-3p, hsa-miR-130b-5p, hsa-miR-132-3p, hsa-miR-1321, hsa-miR-133a-3p, hsa-miR-133a-5p, hsa-miR-133b, hsa-miR-134-5p,
hsa-miR-1343-3p, hsa-miR-136-5p, hsa-miR-137-3p, hsa-miR-138-1-3p, hsa-miR-138-2-3p, hsa-miR-138-5p, hsa-miR-139-5p, hsa-miR-140-3p, hsa-miR-141-3p, hsa-miR-142-3p, hsa-miR-142-5p, hsa-miR-143-3p, hsa-miR-143-5p, hsa-miR-144-3p, hsa-miR-145-5p, hsa-miR-1468-3p, hsa-miR-146a-5p, hsa-miR-146b-5p, hsa-miR-1470, hsa-miR-1471, hsa-miR-148a-3p, hsa-miR-148a-5p, hsa-miR-148b-3p, hsa-miR-149-3p, hsa-miR-149-5p,
hsa-miR-150-5p, hsa-miR-151a-3p, hsa-miR-151a-5p, hsa-miR-151b, hsa-miR-152-3p, hsa-miR-153-5p, hsa-miR-154-3p, hsa-miR-155-3p, hsa-miR-155-5p, hsa-miR-15a-3p, hsa-miR-15a-5p, hsa-miR-15b-5p, hsa-miR-16-5p, hsa-miR-17-5p, hsa-miR-181a-2-3p, hsa-miR-181a-5p, hsa-miR-181b-2-3p, hsa-miR-181b-3p, hsa-miR-181b-5p, hsa-miR-181c-5p, hsa-miR-181d-5p, hsa-miR-182-5p, hsa-miR-1825, hsa-miR-1827, hsa-miR-183-5p,
hsa-miR-184, hsa-miR-185-3p, hsa-miR-185-5p, hsa-miR-186-3p, hsa-miR-186-5p, hsa-miR-187-3p, hsa-miR-187-5p, hsa-miR-188-5p, hsa-miR-18a-3p, hsa-miR-18a-5p, hsa-miR-18b-3p, hsa-miR-18b-5p, hsa-miR-1908-3p, hsa-miR-1908-5p, hsa-miR-1909-3p, hsa-miR-190a-3p, hsa-miR-1910-3p, hsa-miR-1910-5p, hsa-miR-1912-3p, hsa-miR-1913, hsa-miR-1914-3p, hsa-miR-192-3p, hsa-miR-192-5p, hsa-miR-193a-3p, hsa-miR-193a-5p,
hsa-miR-193b-3p, hsa-miR-193b-5p, hsa-miR-194-5p, hsa-miR-195-5p, hsa-miR-196a-3p, hsa-miR-196a-5p, hsa-miR-196b-3p, hsa-miR-196b-5p, hsa-miR-197-3p, hsa-miR-197-5p, hsa-miR-1972, hsa-miR-198, hsa-miR-199a-3p, hsa-miR-199a-5p, hsa-miR-199b-3p, hsa-miR-199b-5p, hsa-miR-19a-3p, hsa-miR-19a-5p, hsa-miR-19b-1-5p, hsa-miR-19b-2-5p, hsa-miR-19b-3p, hsa-miR-200a-3p, hsa-miR-200b-3p, hsa-miR-200b-5p, hsa-miR-200c-3p,
hsa-miR-202-5p, hsa-miR-203a-3p, hsa-miR-204-3p, hsa-miR-204-5p, hsa-miR-205-5p, hsa-miR-2054, hsa-miR-206, hsa-miR-208a-3p, hsa-miR-208b-3p, hsa-miR-20a-3p, hsa-miR-20a-5p, hsa-miR-20b-3p, hsa-miR-20b-5p, hsa-miR-21-3p, hsa-miR-21-5p, hsa-miR-211-3p, hsa-miR-211-5p, hsa-miR-2110, hsa-miR-2113, hsa-miR-2114-3p, hsa-miR-2114-5p, hsa-miR-2115-5p, hsa-miR-2116-3p, hsa-miR-2117, hsa-miR-214-3p,
hsa-miR-214-5p, hsa-miR-215-3p, hsa-miR-215-5p, hsa-miR-216a-3p, hsa-miR-216a-5p, hsa-miR-216b-5p, hsa-miR-217-5p, hsa-miR-218-1-3p, hsa-miR-218-5p, hsa-miR-219b-3p, hsa-miR-22-3p, hsa-miR-221-3p, hsa-miR-221-5p, hsa-miR-222-3p, hsa-miR-223-3p, hsa-miR-223-5p, hsa-miR-224-3p, hsa-miR-224-5p, hsa-miR-2276-3p, hsa-miR-2276-5p, hsa-miR-2278, hsa-miR-2392, hsa-miR-23a-3p, hsa-miR-23b-3p, hsa-miR-23c,
hsa-miR-24-3p, hsa-miR-2467-3p, hsa-miR-2467-5p, hsa-miR-25-3p, hsa-miR-25-5p, hsa-miR-2681-5p, hsa-miR-2682-3p, hsa-miR-2682-5p, hsa-miR-26a-1-3p, hsa-miR-26a-5p, hsa-miR-26b-3p, hsa-miR-26b-5p, hsa-miR-27a-3p, hsa-miR-27a-5p, hsa-miR-27b-3p, hsa-miR-28-3p, hsa-miR-28-5p, hsa-miR-2861, hsa-miR-296-3p, hsa-miR-297, hsa-miR-298, hsa-miR-29a-3p, hsa-miR-29a-5p, hsa-miR-29b-1-5p, hsa-miR-29b-3p,
hsa-miR-29c-3p, hsa-miR-301a-3p, hsa-miR-301b-3p, hsa-miR-302a-3p, hsa-miR-302a-5p, hsa-miR-302b-3p, hsa-miR-302b-5p, hsa-miR-302c-3p, hsa-miR-302c-5p, hsa-miR-302d-3p, hsa-miR-302d-5p, hsa-miR-302e, hsa-miR-302f, hsa-miR-3064-3p, hsa-miR-3065-3p, hsa-miR-3065-5p, hsa-miR-3074-3p, hsa-miR-30a-3p, hsa-miR-30a-5p, hsa-miR-30b-3p, hsa-miR-30b-5p, hsa-miR-30c-1-3p, hsa-miR-30c-2-3p, hsa-miR-30c-5p, hsa-miR-30d-3p,
hsa-miR-30d-5p, hsa-miR-30e-3p, hsa-miR-30e-5p, hsa-miR-31-3p, hsa-miR-31-5p, hsa-miR-3119, hsa-miR-3120-3p, hsa-miR-3121-5p, hsa-miR-3122, hsa-miR-3123, hsa-miR-3124-3p, hsa-miR-3125, hsa-miR-3126-5p, hsa-miR-3127-3p, hsa-miR-3127-5p, hsa-miR-3130-3p, hsa-miR-3130-5p, hsa-miR-3132, hsa-miR-3133, hsa-miR-3134, hsa-miR-3135b, hsa-miR-3137, hsa-miR-3140-5p, hsa-miR-3143, hsa-miR-3148,
hsa-miR-3149, hsa-miR-3150a-3p, hsa-miR-3150b-3p, hsa-miR-3152-3p, hsa-miR-3152-5p, hsa-miR-3153, hsa-miR-3154, hsa-miR-3155a, hsa-miR-3155b, hsa-miR-3157-3p, hsa-miR-3157-5p, hsa-miR-3158-5p, hsa-miR-3160-3p, hsa-miR-3160-5p, hsa-miR-3161, hsa-miR-3162-3p, hsa-miR-3162-5p, hsa-miR-3163, hsa-miR-3164, hsa-miR-3170, hsa-miR-3173-3p, hsa-miR-3173-5p, hsa-miR-3178, hsa-miR-3180-5p, hsa-miR-3183,
hsa-miR-3185, hsa-miR-3187-3p, hsa-miR-3187-5p, hsa-miR-3189-5p, hsa-miR-3190-3p, hsa-miR-3190-5p, hsa-miR-3191-5p, hsa-miR-3192-3p, hsa-miR-3192-5p, hsa-miR-3194-3p, hsa-miR-3198, hsa-miR-32-5p, hsa-miR-320a-3p, hsa-miR-320b, hsa-miR-320c, hsa-miR-323b-3p, hsa-miR-324-3p, hsa-miR-324-5p, hsa-miR-326, hsa-miR-328-5p, hsa-miR-329-3p, hsa-miR-329-5p, hsa-miR-330-3p, hsa-miR-330-5p, hsa-miR-331-3p,
hsa-miR-331-5p, hsa-miR-335-3p, hsa-miR-335-5p, hsa-miR-337-3p, hsa-miR-337-5p, hsa-miR-338-3p, hsa-miR-338-5p, hsa-miR-339-3p, hsa-miR-339-5p, hsa-miR-33a-3p, hsa-miR-33a-5p, hsa-miR-33b-5p, hsa-miR-340-3p, hsa-miR-340-5p, hsa-miR-342-3p, hsa-miR-342-5p, hsa-miR-345-3p, hsa-miR-345-5p, hsa-miR-346, hsa-miR-34a-5p, hsa-miR-34b-3p, hsa-miR-34b-5p, hsa-miR-34c-3p, hsa-miR-34c-5p, hsa-miR-3605-5p,
hsa-miR-3606-3p, hsa-miR-3609, hsa-miR-361-3p, hsa-miR-361-5p, hsa-miR-3612, hsa-miR-3613-3p, hsa-miR-3614-3p, hsa-miR-3614-5p, hsa-miR-3616-3p, hsa-miR-3616-5p, hsa-miR-3617-5p, hsa-miR-3619-5p, hsa-miR-362-3p, hsa-miR-3620-3p, hsa-miR-3622a-3p, hsa-miR-3622b-3p, hsa-miR-3622b-5p, hsa-miR-363-3p, hsa-miR-3646, hsa-miR-3649, hsa-miR-3650, hsa-miR-3652, hsa-miR-3658, hsa-miR-365a-3p, hsa-miR-365b-3p,
hsa-miR-3662, hsa-miR-3664-3p, hsa-miR-3664-5p, hsa-miR-3666, hsa-miR-367-3p, hsa-miR-367-5p, hsa-miR-3670, hsa-miR-3671, hsa-miR-3672, hsa-miR-3674, hsa-miR-3678-3p, hsa-miR-3678-5p, hsa-miR-3679-3p, hsa-miR-3679-5p, hsa-miR-3680-3p, hsa-miR-3681-3p, hsa-miR-3681-5p, hsa-miR-3682-5p, hsa-miR-3685, hsa-miR-3686, hsa-miR-3689a-3p, hsa-miR-3689b-3p, hsa-miR-3689c, hsa-miR-369-3p, hsa-miR-3690,
hsa-miR-3691-3p, hsa-miR-3691-5p, hsa-miR-3692-5p, hsa-miR-370-3p, hsa-miR-3714, hsa-miR-371a-5p, hsa-miR-371b-3p, hsa-miR-371b-5p, hsa-miR-372-3p, hsa-miR-372-5p, hsa-miR-373-3p, hsa-miR-373-5p, hsa-miR-374a-3p, hsa-miR-374a-5p, hsa-miR-374b-3p, hsa-miR-374b-5p, hsa-miR-374c-5p, hsa-miR-375-3p, hsa-miR-376a-3p, hsa-miR-376c-3p, hsa-miR-377-3p, hsa-miR-377-5p, hsa-miR-378a-3p, hsa-miR-378a-5p, hsa-miR-378b,
hsa-miR-378c, hsa-miR-378d, hsa-miR-378e, hsa-miR-378f, hsa-miR-378g, hsa-miR-378h, hsa-miR-378i, hsa-miR-381-3p, hsa-miR-382-3p, hsa-miR-383-3p, hsa-miR-383-5p, hsa-miR-384, hsa-miR-3910, hsa-miR-3912-5p, hsa-miR-3913-5p, hsa-miR-3914, hsa-miR-3915, hsa-miR-3916, hsa-miR-3919, hsa-miR-3920, hsa-miR-3922-5p, hsa-miR-3924, hsa-miR-3925-3p, hsa-miR-3925-5p, hsa-miR-3926,
hsa-miR-3927-3p, hsa-miR-3927-5p, hsa-miR-3928-3p, hsa-miR-3929, hsa-miR-3934-3p, hsa-miR-3934-5p, hsa-miR-3936, hsa-miR-3941, hsa-miR-3942-3p, hsa-miR-3960, hsa-miR-3972, hsa-miR-3973, hsa-miR-3976, hsa-miR-3977, hsa-miR-3978, hsa-miR-409-3p, hsa-miR-409-5p, hsa-miR-410-3p, hsa-miR-411-5p, hsa-miR-421, hsa-miR-422a, hsa-miR-423-3p, hsa-miR-423-5p, hsa-miR-424-5p, hsa-miR-425-3p,
hsa-miR-425-5p, hsa-miR-4252, hsa-miR-4253, hsa-miR-4254, hsa-miR-4257, hsa-miR-4260, hsa-miR-4261, hsa-miR-4270, hsa-miR-4271, hsa-miR-4273, hsa-miR-4276, hsa-miR-4277, hsa-miR-4279, hsa-miR-4280, hsa-miR-4282, hsa-miR-4284, hsa-miR-4286, hsa-miR-4287, hsa-miR-4288, hsa-miR-429, hsa-miR-4290, hsa-miR-4291, hsa-miR-4292, hsa-miR-4294, hsa-miR-4295,
hsa-miR-4297, hsa-miR-4299, hsa-miR-4300, hsa-miR-4301, hsa-miR-4306, hsa-miR-4307, hsa-miR-4309, hsa-miR-431-5p, hsa-miR-4310, hsa-miR-4311, hsa-miR-4313, hsa-miR-4314, hsa-miR-4315, hsa-miR-4317, hsa-miR-4320, hsa-miR-4324, hsa-miR-4325, hsa-miR-4328, hsa-miR-433-3p, hsa-miR-433-5p, hsa-miR-4418, hsa-miR-4420, hsa-miR-4421, hsa-miR-4422, hsa-miR-4423-5p,
hsa-miR-4424, hsa-miR-4426, hsa-miR-4428, hsa-miR-4430, hsa-miR-4432, hsa-miR-4433a-3p, hsa-miR-4433b-5p, hsa-miR-4434, hsa-miR-4435, hsa-miR-4436a, hsa-miR-4436b-5p, hsa-miR-4438, hsa-miR-4441, hsa-miR-4446-3p, hsa-miR-4447, hsa-miR-4451, hsa-miR-4452, hsa-miR-4454, hsa-miR-4455, hsa-miR-4456, hsa-miR-4457, hsa-miR-4458, hsa-miR-4464, hsa-miR-4465, hsa-miR-4467,
hsa-miR-4468, hsa-miR-4469, hsa-miR-4470, hsa-miR-4472, hsa-miR-4473, hsa-miR-4477a, hsa-miR-4478, hsa-miR-448, hsa-miR-4480, hsa-miR-4481, hsa-miR-4482-3p, hsa-miR-4482-5p, hsa-miR-4487, hsa-miR-4490, hsa-miR-4492, hsa-miR-4493, hsa-miR-4498, hsa-miR-4499, hsa-miR-449a, hsa-miR-449b-3p, hsa-miR-449b-5p, hsa-miR-449c-5p, hsa-miR-4500, hsa-miR-4505, hsa-miR-4508,
hsa-miR-450a-1-3p, hsa-miR-450a-2-3p, hsa-miR-450b-3p, hsa-miR-450b-5p, hsa-miR-4510, hsa-miR-4511, hsa-miR-4512, hsa-miR-4513, hsa-miR-4514, hsa-miR-4516, hsa-miR-4517, hsa-miR-4518, hsa-miR-4519, hsa-miR-451a, hsa-miR-451b, hsa-miR-452-3p, hsa-miR-452-5p, hsa-miR-4520-2-3p, hsa-miR-4520-3p, hsa-miR-4522, hsa-miR-4524a-3p, hsa-miR-4524a-5p, hsa-miR-4524b-3p, hsa-miR-4524b-5p, hsa-miR-4525,
hsa-miR-4527, hsa-miR-4529-5p, hsa-miR-4530, hsa-miR-4531, hsa-miR-4534, hsa-miR-4537, hsa-miR-4539, hsa-miR-454-3p, hsa-miR-454-5p, hsa-miR-455-3p, hsa-miR-455-5p, hsa-miR-4632-3p, hsa-miR-4634, hsa-miR-4635, hsa-miR-4638-3p, hsa-miR-4638-5p, hsa-miR-4639-3p, hsa-miR-4639-5p, hsa-miR-4640-5p, hsa-miR-4643, hsa-miR-4644, hsa-miR-4645-3p, hsa-miR-4645-5p, hsa-miR-4646-3p, hsa-miR-4646-5p,
hsa-miR-4647, hsa-miR-4649-3p, hsa-miR-4650-5p, hsa-miR-4651, hsa-miR-4652-3p, hsa-miR-4653-3p, hsa-miR-466, hsa-miR-4660, hsa-miR-4662b, hsa-miR-4664-5p, hsa-miR-4665-3p, hsa-miR-4665-5p, hsa-miR-4666b, hsa-miR-4667-3p, hsa-miR-4668-5p, hsa-miR-4670-3p, hsa-miR-4670-5p, hsa-miR-4671-3p, hsa-miR-4671-5p, hsa-miR-4672, hsa-miR-4673, hsa-miR-4675, hsa-miR-4677-3p, hsa-miR-4679, hsa-miR-4680-3p,
hsa-miR-4680-5p, hsa-miR-4682, hsa-miR-4684-5p, hsa-miR-4685-3p, hsa-miR-4685-5p, hsa-miR-4686, hsa-miR-4687-3p, hsa-miR-4687-5p, hsa-miR-4688, hsa-miR-4689, hsa-miR-4690-3p, hsa-miR-4691-3p, hsa-miR-4691-5p, hsa-miR-4692, hsa-miR-4693-3p, hsa-miR-4695-3p, hsa-miR-4695-5p, hsa-miR-4698, hsa-miR-4700-3p, hsa-miR-4703-3p, hsa-miR-4704-5p, hsa-miR-4706, hsa-miR-4707-5p, hsa-miR-4708-5p, hsa-miR-4709-3p,
hsa-miR-4709-5p, hsa-miR-4711-5p, hsa-miR-4712-3p, hsa-miR-4713-3p, hsa-miR-4713-5p, hsa-miR-4714-3p, hsa-miR-4715-3p, hsa-miR-4717-3p, hsa-miR-4717-5p, hsa-miR-4719, hsa-miR-4720-3p, hsa-miR-4721, hsa-miR-4722-5p, hsa-miR-4723-3p, hsa-miR-4723-5p, hsa-miR-4724-5p, hsa-miR-4725-3p, hsa-miR-4725-5p, hsa-miR-4726-5p, hsa-miR-4728-5p, hsa-miR-4731-3p, hsa-miR-4731-5p, hsa-miR-4732-5p, hsa-miR-4733-3p, hsa-miR-4735-3p,
hsa-miR-4735-5p, hsa-miR-4738-3p, hsa-miR-4739, hsa-miR-4741, hsa-miR-4742-3p, hsa-miR-4743-3p, hsa-miR-4743-5p, hsa-miR-4744, hsa-miR-4745-5p, hsa-miR-4747-5p, hsa-miR-4748, hsa-miR-4749-5p, hsa-miR-4753-3p, hsa-miR-4753-5p, hsa-miR-4755-3p, hsa-miR-4755-5p, hsa-miR-4756-3p, hsa-miR-4756-5p, hsa-miR-4757-3p, hsa-miR-4757-5p, hsa-miR-4758-3p, hsa-miR-4758-5p, hsa-miR-4761-3p, hsa-miR-4761-5p, hsa-miR-4762-3p,
hsa-miR-4762-5p, hsa-miR-4763-3p, hsa-miR-4766-5p, hsa-miR-4768-3p, hsa-miR-4768-5p, hsa-miR-4770, hsa-miR-4772-3p, hsa-miR-4772-5p, hsa-miR-4773, hsa-miR-4774-3p, hsa-miR-4774-5p, hsa-miR-4775, hsa-miR-4776-3p, hsa-miR-4777-3p, hsa-miR-4777-5p, hsa-miR-4778-5p, hsa-miR-4779, hsa-miR-4781-3p, hsa-miR-4781-5p, hsa-miR-4783-5p, hsa-miR-4784, hsa-miR-4786-3p, hsa-miR-4786-5p, hsa-miR-4789-3p, hsa-miR-4789-5p,
hsa-miR-4793-3p, hsa-miR-4793-5p, hsa-miR-4795-3p, hsa-miR-4795-5p, hsa-miR-4796-3p, hsa-miR-4797-5p, hsa-miR-4799-5p, hsa-miR-4801, hsa-miR-4802-3p, hsa-miR-4804-3p, hsa-miR-483-3p, hsa-miR-483-5p, hsa-miR-484, hsa-miR-485-5p, hsa-miR-486-3p, hsa-miR-486-5p, hsa-miR-487a-3p, hsa-miR-487b-3p, hsa-miR-488-5p, hsa-miR-489-3p, hsa-miR-490-3p, hsa-miR-490-5p, hsa-miR-492, hsa-miR-493-3p, hsa-miR-493-5p,
hsa-miR-494-3p, hsa-miR-495-3p, hsa-miR-495-5p, hsa-miR-496, hsa-miR-497-3p, hsa-miR-497-5p, hsa-miR-498-5p, hsa-miR-499a-3p, hsa-miR-499a-5p, hsa-miR-499b-3p, hsa-miR-5000-3p, hsa-miR-5000-5p, hsa-miR-5001-5p, hsa-miR-5002-5p, hsa-miR-5003-5p, hsa-miR-5006-3p, hsa-miR-5006-5p, hsa-miR-5007-5p, hsa-miR-500a-3p, hsa-miR-501-5p, hsa-miR-5010-3p, hsa-miR-5010-5p, hsa-miR-5011-5p, hsa-miR-503-3p, hsa-miR-503-5p,
hsa-miR-504-3p, hsa-miR-504-5p, hsa-miR-505-3p, hsa-miR-505-5p, hsa-miR-506-3p, hsa-miR-506-5p, hsa-miR-507, hsa-miR-508-3p, hsa-miR-5088-3p, hsa-miR-5089-3p, hsa-miR-5089-5p, hsa-miR-509-3-5p, hsa-miR-509-3p, hsa-miR-509-5p, hsa-miR-5093, hsa-miR-510-3p, hsa-miR-512-3p, hsa-miR-513a-3p, hsa-miR-513a-5p, hsa-miR-513b-3p, hsa-miR-513b-5p, hsa-miR-513c-3p, hsa-miR-514a-3p, hsa-miR-514a-5p, hsa-miR-514b-3p,
hsa-miR-515-5p, hsa-miR-516a-3p, hsa-miR-516b-3p, hsa-miR-516b-5p, hsa-miR-5187-5p, hsa-miR-5189-3p, hsa-miR-5189-5p, hsa-miR-518a-5p, hsa-miR-518c-5p, hsa-miR-518d-5p, hsa-miR-518e-5p, hsa-miR-518f-5p, hsa-miR-5190, hsa-miR-5196-3p, hsa-miR-5196-5p, hsa-miR-5197-3p, hsa-miR-5197-5p, hsa-miR-519a-3p, hsa-miR-519a-5p, hsa-miR-519b-3p, hsa-miR-519b-5p, hsa-miR-519c-3p, hsa-miR-519c-5p, hsa-miR-519d-3p, hsa-miR-519d-5p,
hsa-miR-519e-5p, hsa-miR-520a-3p, hsa-miR-520a-5p, hsa-miR-520b-3p, hsa-miR-520c-3p, hsa-miR-520c-5p, hsa-miR-520d-3p, hsa-miR-520d-5p, hsa-miR-520e-3p, hsa-miR-520f-3p, hsa-miR-520f-5p, hsa-miR-520g-3p, hsa-miR-520g-5p, hsa-miR-520h, hsa-miR-522-3p, hsa-miR-522-5p, hsa-miR-523-5p, hsa-miR-524-3p, hsa-miR-524-5p, hsa-miR-525-3p, hsa-miR-525-5p, hsa-miR-526a-5p, hsa-miR-526b-3p, hsa-miR-526b-5p, hsa-miR-527,
hsa-miR-532-3p, hsa-miR-539-5p, hsa-miR-541-3p, hsa-miR-541-5p, hsa-miR-542-3p, hsa-miR-543, hsa-miR-544b, hsa-miR-545-3p, hsa-miR-548a-3p, hsa-miR-548a-5p, hsa-miR-548ab, hsa-miR-548ac, hsa-miR-548ad-5p, hsa-miR-548ae-3p, hsa-miR-548ae-5p, hsa-miR-548ah-3p, hsa-miR-548ah-5p, hsa-miR-548aj-3p, hsa-miR-548aj-5p, hsa-miR-548ak, hsa-miR-548am-3p, hsa-miR-548am-5p, hsa-miR-548an, hsa-miR-548ap-5p, hsa-miR-548aq-3p,
hsa-miR-548aq-5p, hsa-miR-548ar-3p, hsa-miR-548ar-5p, hsa-miR-548as-3p, hsa-miR-548as-5p, hsa-miR-548au-3p, hsa-miR-548au-5p, hsa-miR-548av-5p, hsa-miR-548aw, hsa-miR-548ay-5p, hsa-miR-548az-3p, hsa-miR-548az-5p, hsa-miR-548b-3p, hsa-miR-548b-5p, hsa-miR-548bb-3p, hsa-miR-548bb-5p, hsa-miR-548c-3p, hsa-miR-548c-5p, hsa-miR-548d-3p, hsa-miR-548d-5p, hsa-miR-548e-3p, hsa-miR-548e-5p, hsa-miR-548f-3p, hsa-miR-548f-5p, hsa-miR-548g-5p,
hsa-miR-548h-3p, hsa-miR-548h-5p, hsa-miR-548i, hsa-miR-548j-3p, hsa-miR-548j-5p, hsa-miR-548k, hsa-miR-548l, hsa-miR-548n, hsa-miR-548o-5p, hsa-miR-548s, hsa-miR-548t-5p, hsa-miR-548u, hsa-miR-548v, hsa-miR-548w, hsa-miR-548x-3p, hsa-miR-548x-5p, hsa-miR-548y, hsa-miR-548z, hsa-miR-550a-3p, hsa-miR-550b-3p, hsa-miR-552-3p, hsa-miR-552-5p, hsa-miR-557, hsa-miR-5571-5p, hsa-miR-5572,
hsa-miR-558, hsa-miR-5580-3p, hsa-miR-5581-3p, hsa-miR-5581-5p, hsa-miR-5582-3p, hsa-miR-5582-5p, hsa-miR-5583-3p, hsa-miR-5585-3p, hsa-miR-5586-3p, hsa-miR-5586-5p, hsa-miR-5587-3p, hsa-miR-5588-3p, hsa-miR-5589-3p, hsa-miR-5589-5p, hsa-miR-559, hsa-miR-5590-3p, hsa-miR-5591-3p, hsa-miR-5591-5p, hsa-miR-561-5p, hsa-miR-564, hsa-miR-567, hsa-miR-5681a, hsa-miR-5683, hsa-miR-5685, hsa-miR-5688,
hsa-miR-569, hsa-miR-5691, hsa-miR-5692a, hsa-miR-5692b, hsa-miR-5692c, hsa-miR-5693, hsa-miR-5694, hsa-miR-5696, hsa-miR-5697, hsa-miR-5698, hsa-miR-5699-3p, hsa-miR-5699-5p, hsa-miR-5703, hsa-miR-573, hsa-miR-574-5p, hsa-miR-577, hsa-miR-578, hsa-miR-5787, hsa-miR-579-3p, hsa-miR-580-3p, hsa-miR-580-5p, hsa-miR-582-5p, hsa-miR-583, hsa-miR-584-5p, hsa-miR-585-3p,
hsa-miR-585-5p, hsa-miR-589-5p, hsa-miR-590-3p, hsa-miR-591, hsa-miR-592, hsa-miR-593-3p, hsa-miR-595, hsa-miR-597-5p, hsa-miR-599, hsa-miR-603, hsa-miR-604, hsa-miR-605-3p, hsa-miR-607, hsa-miR-6072, hsa-miR-6073, hsa-miR-6077, hsa-miR-6078, hsa-miR-6079, hsa-miR-608, hsa-miR-6081, hsa-miR-6083, hsa-miR-6084, hsa-miR-6085, hsa-miR-6086, hsa-miR-6088,
hsa-miR-6090, hsa-miR-612, hsa-miR-6124, hsa-miR-6127, hsa-miR-6129, hsa-miR-613, hsa-miR-6130, hsa-miR-6133, hsa-miR-6134, hsa-miR-615-3p, hsa-miR-616-3p, hsa-miR-616-5p, hsa-miR-6165, hsa-miR-618, hsa-miR-619-5p, hsa-miR-622, hsa-miR-623, hsa-miR-624-5p, hsa-miR-625-3p, hsa-miR-625-5p, hsa-miR-627-3p, hsa-miR-627-5p, hsa-miR-629-3p, hsa-miR-630, hsa-miR-631,
hsa-miR-632, hsa-miR-633, hsa-miR-635, hsa-miR-636, hsa-miR-637, hsa-miR-638, hsa-miR-640, hsa-miR-641, hsa-miR-642a-3p, hsa-miR-642a-5p, hsa-miR-642b-3p, hsa-miR-642b-5p, hsa-miR-643, hsa-miR-646, hsa-miR-647, hsa-miR-648, hsa-miR-6499-3p, hsa-miR-6499-5p, hsa-miR-650, hsa-miR-6500-3p, hsa-miR-6501-5p, hsa-miR-6502-3p, hsa-miR-6502-5p, hsa-miR-6503-3p, hsa-miR-6503-5p,
hsa-miR-6504-3p, hsa-miR-6506-5p, hsa-miR-6507-5p, hsa-miR-6508-3p, hsa-miR-6508-5p, hsa-miR-6509-3p, hsa-miR-6509-5p, hsa-miR-651-3p, hsa-miR-6510-5p, hsa-miR-6511a-3p, hsa-miR-6511a-5p, hsa-miR-6511b-3p, hsa-miR-6512-3p, hsa-miR-6512-5p, hsa-miR-6513-5p, hsa-miR-6514-5p, hsa-miR-6516-3p, hsa-miR-6516-5p, hsa-miR-654-3p, hsa-miR-654-5p, hsa-miR-655-3p, hsa-miR-655-5p, hsa-miR-656-3p, hsa-miR-658, hsa-miR-660-3p,
hsa-miR-663a, hsa-miR-664a-3p, hsa-miR-664b-3p, hsa-miR-665, hsa-miR-668-3p, hsa-miR-670-3p, hsa-miR-670-5p, hsa-miR-671-5p, hsa-miR-6715a-3p, hsa-miR-6716-5p, hsa-miR-6720-5p, hsa-miR-6721-5p, hsa-miR-6722-3p, hsa-miR-6724-5p, hsa-miR-6726-5p, hsa-miR-6728-3p, hsa-miR-6731-5p, hsa-miR-6732-3p, hsa-miR-6733-3p, hsa-miR-6733-5p, hsa-miR-6734-3p, hsa-miR-6736-3p, hsa-miR-6737-5p, hsa-miR-6739-5p, hsa-miR-6740-5p,
hsa-miR-6741-3p, hsa-miR-6742-3p, hsa-miR-6743-3p, hsa-miR-6743-5p, hsa-miR-6744-3p, hsa-miR-6746-5p, hsa-miR-6747-5p, hsa-miR-6748-3p, hsa-miR-6752-3p, hsa-miR-6753-3p, hsa-miR-6754-5p, hsa-miR-6756-3p, hsa-miR-6757-3p, hsa-miR-6757-5p, hsa-miR-6758-3p, hsa-miR-6758-5p, hsa-miR-6759-3p, hsa-miR-6760-3p, hsa-miR-6760-5p, hsa-miR-6762-3p, hsa-miR-6762-5p, hsa-miR-6763-3p, hsa-miR-6763-5p, hsa-miR-6764-3p, hsa-miR-6765-3p,
hsa-miR-6768-3p, hsa-miR-6769a-3p, hsa-miR-6769a-5p, hsa-miR-6769b-3p, hsa-miR-6769b-5p, hsa-miR-6770-3p, hsa-miR-6770-5p, hsa-miR-6771-5p, hsa-miR-6773-3p, hsa-miR-6773-5p, hsa-miR-6774-5p, hsa-miR-6777-3p, hsa-miR-6777-5p, hsa-miR-6778-3p, hsa-miR-6778-5p, hsa-miR-6779-3p, hsa-miR-6779-5p, hsa-miR-6780a-3p, hsa-miR-6780a-5p, hsa-miR-6780b-5p, hsa-miR-6781-3p, hsa-miR-6783-3p, hsa-miR-6783-5p, hsa-miR-6784-5p, hsa-miR-6785-3p,
hsa-miR-6785-5p, hsa-miR-6786-3p, hsa-miR-6786-5p, hsa-miR-6787-3p, hsa-miR-6787-5p, hsa-miR-6788-5p, hsa-miR-6789-3p, hsa-miR-6789-5p, hsa-miR-6790-3p, hsa-miR-6791-3p, hsa-miR-6791-5p, hsa-miR-6792-3p, hsa-miR-6795-5p, hsa-miR-6797-5p, hsa-miR-6798-5p, hsa-miR-6799-3p, hsa-miR-6799-5p, hsa-miR-6800-3p, hsa-miR-6804-3p, hsa-miR-6804-5p, hsa-miR-6805-3p, hsa-miR-6807-3p, hsa-miR-6807-5p, hsa-miR-6808-3p, hsa-miR-6808-5p,
hsa-miR-6809-3p, hsa-miR-6810-5p, hsa-miR-6812-3p, hsa-miR-6812-5p, hsa-miR-6813-5p, hsa-miR-6814-5p, hsa-miR-6815-5p, hsa-miR-6816-3p, hsa-miR-6817-3p, hsa-miR-6818-3p, hsa-miR-6818-5p, hsa-miR-6819-3p, hsa-miR-6819-5p, hsa-miR-6820-3p, hsa-miR-6821-3p, hsa-miR-6823-3p, hsa-miR-6824-3p, hsa-miR-6825-5p, hsa-miR-6827-3p, hsa-miR-6827-5p, hsa-miR-6828-5p, hsa-miR-6829-3p, hsa-miR-6830-5p, hsa-miR-6831-3p, hsa-miR-6831-5p,
hsa-miR-6832-3p, hsa-miR-6832-5p, hsa-miR-6833-3p, hsa-miR-6833-5p, hsa-miR-6834-5p, hsa-miR-6835-3p, hsa-miR-6836-3p, hsa-miR-6837-5p, hsa-miR-6838-5p, hsa-miR-6840-3p, hsa-miR-6840-5p, hsa-miR-6842-3p, hsa-miR-6844, hsa-miR-6845-3p, hsa-miR-6845-5p, hsa-miR-6846-3p, hsa-miR-6847-5p, hsa-miR-6849-3p, hsa-miR-6849-5p, hsa-miR-6851-3p, hsa-miR-6852-5p, hsa-miR-6853-5p, hsa-miR-6854-3p, hsa-miR-6855-3p, hsa-miR-6855-5p,
hsa-miR-6856-3p, hsa-miR-6856-5p, hsa-miR-6857-5p, hsa-miR-6858-5p, hsa-miR-6859-3p, hsa-miR-6859-5p, hsa-miR-6860, hsa-miR-6861-5p, hsa-miR-6862-5p, hsa-miR-6864-3p, hsa-miR-6865-3p, hsa-miR-6865-5p, hsa-miR-6866-3p, hsa-miR-6866-5p, hsa-miR-6867-3p, hsa-miR-6867-5p, hsa-miR-6868-3p, hsa-miR-6869-5p, hsa-miR-6870-5p, hsa-miR-6871-3p, hsa-miR-6871-5p, hsa-miR-6872-3p, hsa-miR-6873-3p, hsa-miR-6873-5p, hsa-miR-6875-5p,
hsa-miR-6877-3p, hsa-miR-6877-5p, hsa-miR-6878-3p, hsa-miR-6878-5p, hsa-miR-6881-3p, hsa-miR-6881-5p, hsa-miR-6883-3p, hsa-miR-6883-5p, hsa-miR-6884-5p, hsa-miR-6885-3p, hsa-miR-6885-5p, hsa-miR-6886-3p, hsa-miR-6886-5p, hsa-miR-6887-5p, hsa-miR-6888-5p, hsa-miR-6890-3p, hsa-miR-6890-5p, hsa-miR-6891-3p, hsa-miR-6891-5p, hsa-miR-6892-3p, hsa-miR-6893-3p, hsa-miR-6893-5p, hsa-miR-6894-5p, hsa-miR-6895-3p, hsa-miR-7-1-3p,
hsa-miR-7-2-3p, hsa-miR-7-5p, hsa-miR-708-3p, hsa-miR-708-5p, hsa-miR-7106-5p, hsa-miR-7107-3p, hsa-miR-7107-5p, hsa-miR-7109-3p, hsa-miR-7109-5p, hsa-miR-711, hsa-miR-7110-3p, hsa-miR-7111-3p, hsa-miR-7111-5p, hsa-miR-7113-3p, hsa-miR-7113-5p, hsa-miR-7114-3p, hsa-miR-7114-5p, hsa-miR-7150, hsa-miR-7151-3p, hsa-miR-7152-3p, hsa-miR-7153-5p, hsa-miR-7154-3p, hsa-miR-7154-5p, hsa-miR-7155-5p, hsa-miR-7156-3p,
hsa-miR-7156-5p, hsa-miR-7157-5p, hsa-miR-7159-3p, hsa-miR-7159-5p, hsa-miR-7160-5p, hsa-miR-7161-5p, hsa-miR-7162-3p, hsa-miR-7162-5p, hsa-miR-744-3p, hsa-miR-744-5p, hsa-miR-7515, hsa-miR-760, hsa-miR-761, hsa-miR-762, hsa-miR-764, hsa-miR-765, hsa-miR-766-3p, hsa-miR-766-5p, hsa-miR-769-3p, hsa-miR-769-5p, hsa-miR-770-5p, hsa-miR-7703, hsa-miR-7706, hsa-miR-7843-3p, hsa-miR-7845-5p,
hsa-miR-7846-3p, hsa-miR-7853-5p, hsa-miR-7854-3p, hsa-miR-7856-5p, hsa-miR-7973, hsa-miR-7975, hsa-miR-7976, hsa-miR-7977, hsa-miR-8054, hsa-miR-8055, hsa-miR-8056, hsa-miR-8060, hsa-miR-8063, hsa-miR-8064, hsa-miR-8067, hsa-miR-8068, hsa-miR-8072, hsa-miR-8073, hsa-miR-8077, hsa-miR-8080, hsa-miR-8081, hsa-miR-8082, hsa-miR-8083, hsa-miR-8084, hsa-miR-8085,
hsa-miR-8485, hsa-miR-873-3p, hsa-miR-873-5p, hsa-miR-875-3p, hsa-miR-875-5p, hsa-miR-877-3p, hsa-miR-877-5p, hsa-miR-885-3p, hsa-miR-887-3p, hsa-miR-887-5p, hsa-miR-888-3p, hsa-miR-888-5p, hsa-miR-889-3p, hsa-miR-889-5p, hsa-miR-891a-3p, hsa-miR-891a-5p, hsa-miR-891b, hsa-miR-892b, hsa-miR-892c-5p, hsa-miR-9-3p, hsa-miR-9-5p, hsa-miR-920, hsa-miR-922, hsa-miR-924, hsa-miR-92a-2-5p,
hsa-miR-92a-3p, hsa-miR-92b-3p, hsa-miR-92b-5p, hsa-miR-93-3p, hsa-miR-93-5p, hsa-miR-935, hsa-miR-937-5p, hsa-miR-938, hsa-miR-939-3p, hsa-miR-940, hsa-miR-942-5p, hsa-miR-944, hsa-miR-9500, hsa-miR-96-3p, hsa-miR-96-5p, hsa-miR-98-3p, hsa-miR-98-5p, hsa-miR-99a-5p, hsa-miR-99b-3p
